Organism: Homo sapiens
Source: Harmonizome dataset PFOCR Pathway Figure Associations 2024
Set type: pathway
Association: protein-pathway associations extracted from figures in published literature
Measurement: association by literature curation

Genes (7):
- IRS1 (insulin receptor substrate 1)
- MTOR (mechanistic target of rapamycin kinase)
- PDK1 (pyruvate dehydrogenase kinase 1)
- PTEN (phosphatase and tensin homolog)
- RHEB (Ras homolog, mTORC1 binding)
- TSC1 (TSC complex subunit 1)
- TSC2 (TSC complex subunit 2)

Gene set: PMC10384750__F6
Exploring the mTOR Signalling Pathway and Its Inhibitory Scope in Cancer (Pathway Figure Optical Character Recognition, )
Study: PMC10384750
Link: https://pfocr.wikipathways.org/figures/PMC10384750__F6.html
